regulation of protein localization to plasma membrane
Bos taurus, Gene Ontology annotations

Any process that modulates the frequency, rate or extent of protein localization to plasma membrane.

Identifier: GO:1903076
Synonyms: regulation of protein localization in plasma membrane
Parent terms: is a regulation of protein localization to cell periphery; is a regulation of protein localization to membrane
Regulates: regulates protein localization to plasma membrane
Child terms with annotated genes: regulation of Golgi to plasma membrane protein transport (11); negative regulation of protein localization to plasma membrane (15); positive regulation of protein localization to plasma membrane (38); regulation of endosome to plasma membrane protein transport (3)
Aspect: biological process
Evidence codes: IBA biological aspect of ancestor; IEA electronic annotation

Genes annotated directly (3):
- VTI1B (vesicle transport through interaction with t-SNAREs 1B): involved in, IBA
- CAMK2D (calcium/calmodulin dependent protein kinase II delta): involved in, IBA
- CAMK2B (calcium/calmodulin dependent protein kinase II beta): involved in, IBA

Genes annotated directly: involved in, IEA (9):
CDK5, VPS4A, ZDHHC7, ZDHHC2, SPTBN1, MMP14, CLN3, SIRT6, ACTB

Further genes annotated to more specific terms (52):
MEST, ZDHHC5, STX3, PKP1, ITGA3, ALDH7A1, PDPK1, ARF6, MRAP2, ATP2B4, PRKCI, ARHGEF16, CSK, AKAP5, CNST, PPP2R5A, ARHGAP44, ATP2C1, AKT1, TGFB1, VAMP4, WNK4, PLS1, PICALM, PID1,
KIF5B, NUMB, ITGB1, AGR2, STAC, CIB1, LYPLA1, RAMP3, SFN, LRP1, STAC2, DSG1, NKD2, PGRMC1, PIK3R1, PKDCC, STAC3, DPP10, G3MWX2, EGFR, GPER1, EPHA3, PRKACA, RACK1, ACSL3,
WNK3, CLIP3
